Organism: Gallus gallus
Source: Gene Ontology annotations
Aspect: biological process
Evidence codes: IEA electronic annotation

Genes annotated directly (1):
- CD34 (CD34 molecule): involved in, IEA

GO term: metanephric glomerular mesangial cell differentiation
The process in which relatively unspecialized cells acquire specialized structural and/or functional features that characterize the glomerular mesangial cells of the metanephros as it progresses from its formation to the mature state.
Identifier: GO:0072254
Parent terms: is a glomerular mesangial cell differentiation; is a metanephric mesangial cell differentiation; part of metanephric glomerular mesangium development
